Disease: Retinal damage
Species: Homo sapiens
Database: DisGeNET, all sources
UMLS: C0235272
Class: Disease or Syndrome

Score below 0.1, mostly text-mined (32):
TNF VIP ADCYAP1 AQP4 ARG2 ASCL1 CTNNB1 DCN EDN1 OPN1MW HIF1A HMGB1 ICAM1 MMP10 P2RX7 PRF1 RBP4 SOX2 TXN VEGFA MANF NAMPT CYP46A1 SIRT1 SETD2
GTPBP2 SPHK2 DOT1L HCAR2 MIR216A OPN1MW2 OPN1MW3
